Gene set: DBP2
Organism: Saccharomyces cerevisiae
Source: YeastEnrichr library PPI Hubs BioGRID 2018
Set type: interaction partners of the named gene

Genes (78):
- AIM4 (Aim4p)
- BMS1 (GTPase BMS1)
- BRE5 (Bre5p)
- BRX1 (ribosome biogenesis protein BRX1)
- CBC2 (nuclear cap-binding protein subunit CBC2)
- CBF5 (pseudouridine synthase CBF5)
- CIC1 (Cic1p)
- CKA1 (casein kinase 2 catalytic subunit CKA1)
- CSE4 (centromeric DNA-binding histone H3-like protein CSE4)
- DBP2 (DEAD-box ATP-dependent RNA helicase DBP2)
- DHH1 (DExD/H-box ATP-dependent RNA helicase DHH1)
- DSN1 (MIND complex subunit DSN1)
- EBP2 (Ebp2p)
- GAR1 (H/ACA snoRNP pseudouridylase subunit GAR1)
- GBP2 (single-stranded telomeric DNA-binding/mRNA-binding protein)
- GIS2 (mRNA-binding translational activator GIS2)
- GYL1 (Gyl1p)
- HEK2 (Hek2p)
- HHT1 (histone H3)
- HHT2 (histone H3)
- HOG1 (mitogen-activated protein kinase HOG1)
- HRB1 (mRNA-binding protein)
- HSP104 (chaperone ATPase HSP104)
- IKS1 (protein kinase IKS1)
- LAS1 (rRNA-processing protein LAS1)
- LGE1 (Lge1p)
- LRP1 (Lrp1p)
- MEX67 (Mex67p)
- NAM7 (ATP-dependent RNA helicase NAM7)
- NHP2 (snoRNA-binding protein NHP2)
- NOB1 (rRNA-binding endoribonuclease)
- NOC2 (mRNA-binding ribosome synthesis protein NOC2)
- NOC4 (ribosome biosynthesis protein NOC4)
- NOG1 (putative GTPase NOG1)
- NOP10 (snoRNP complex protein NOP10)
- NOP6 (Nop6p)
- NOP9 (RNA-binding RNA processing protein NOP9)
- NPL3 (mRNA-binding protein NPL3)
- NSR1 (Nsr1p)
- PHO4 (phosphate-sensing transcription factor PHO4)
- PRP43 (DEAH-box ATP-dependent RNA helicase PRP43)
- PUF3 (mRNA-binding protein PUF3)
- PUF4 (Puf4p)
- PWP1 (rRNA-processing protein PWP1)
- RLI1 (Fe-S cluster-binding ribosome biosynthesis protein)
- RLP7 (Rlp7p)
- RPC82 (DNA-directed RNA polymerase III subunit C82)
- RPL16A (60S ribosomal protein uL13 RPL16A)
- RPL2A (60S ribosomal protein uL2 RPL2A)
- RPN10 (proteasome regulatory particle base subunit RPN10)
- RPN11 (proteasome regulatory particle lid subunit RPN11)
- RPS0A (40S ribosomal protein uS2 RPS0A)
- RPS0B (40S ribosomal protein uS2 RPS0B)
- RPT6 (proteasome regulatory particle base subunit RPT6)
- SAM50 (SAM complex subunit SAM50)
- SAN1 (ubiquitin-protein ligase SAN1)
- SBP1 (Sbp1p)
- SEC31 (Sec31p)
- SGF29 (Sgf29p)
- SHO1 (osmosensor SHO1)
- SKY1 (serine/threonine protein kinase SKY1)
- SPB4 (ATP-dependent RNA helicase SPB4)
- SRP40 (Srp40p)
- SSB1 (Hsp70 family ATPase SSB1)
- SSB2 (Hsp70 family ATPase SSB2)
- TFA1 (transcription factor TFIIE subunit TFA1)
- TIF4631 (translation initiation factor eIF4G)
- TMA108 (Tma108p)
- TMA46 (translation machinery-associated protein TMA46)
- TOM1 (E3 ubiquitin-protein ligase TOM1)
- TPK1 (cAMP-dependent protein kinase catalytic subunit TPK1)
- TRM112 (RNA methylation protein TRM112)
- UBP10 (ubiquitin-specific protease UBP10)
- UBP3 (mRNA-binding ubiquitin-specific protease UBP3)
- UBP8 (ubiquitin-specific protease UBP8)
- URN1 (Urn1p)
- VAM6 (Vam6p)
- YRA1 (RNA-binding protein YRA1)
